GO term: monooxygenase activity
Species: Candida albicans SC5314
Database: Gene Ontology annotations
Description: Catalysis of the incorporation of one atom of molecular oxygen (O2) into the substrate and the reduction of the other atom of O2 to water.
Identifier: GO:0004497
Parent terms: is a oxidoreductase activity
Child terms with annotated genes: 3-demethoxyubiquinol 3-hydroxylase activity (1); oxidoreductase activity, acting on single donors with incorporation of molecular oxygen, incorporation of one atom of oxygen (internal monooxygenases or internal mixed function oxidases) (1); oxidoreductase activity, acting on paired donors, with incorporation or reduction of molecular oxygen, NAD(P)H as one donor, and incorporation of one atom of oxygen (9); oxidoreductase activity, acting on paired donors, with incorporation or reduction of molecular oxygen, reduced flavin or flavoprotein as one donor, and incorporation of one atom of oxygen (8); oxidoreductase activity, acting on paired donors, with incorporation or reduction of molecular oxygen, reduced iron-sulfur protein as one donor, and incorporation of one atom of oxygen (1); oxidoreductase activity, acting on paired donors, with incorporation or reduction of molecular oxygen, another compound as one donor, and incorporation of one atom of oxygen (4); deoxyhypusine monooxygenase activity (1); inositol oxygenase activity (1)
Aspect: molecular function
Evidence codes: IBA biological aspect of ancestor; IEA electronic annotation

Genes annotated directly: enables, IEA; IBA (4):
- ALK2 (Alk2p)
- ALK6 (Alk6p)
- CAALFM_C603600CA (uncharacterized protein)
- CAALFM_CR00220WA (uncharacterized protein)

Genes annotated directly: enables, IEA (7):
- CAALFM_C209860CA (uncharacterized protein)
- CAALFM_C404360WA (uncharacterized protein)
- CAALFM_C407040WA (uncharacterized protein)
- CAALFM_C501290CA (putative monooxygenase)
- CAALFM_C504180WA (uncharacterized protein)
- DIT2 (putative cytochrome)
- ERG5 (C-22 sterol desaturase)

Genes annotated directly: enables, IBA (8):
- CAALFM_C305840WA (uncharacterized protein)
- IFK2 (Ifk2p)
- ALK8 (Alk8p)
- CAALFM_C207840WA (uncharacterized protein)
- FMO1 (Fmo1p)
- FMO2 (Fmo2p)
- SSP96 (Ssp96p)
- CAALFM_C101190CA (N,N-dimethylaniline monooxygenase)

Further genes annotated to more specific terms (12):
BNA4, CAALFM_C703780CA, SUR2, CAALFM_C504120CA, SCS7, ERG11, ERG251, ERG1, ERG25, COQ6, HMX1, CAALFM_C207290WA
